SLC66A1 (Homo sapiens): relations recorded in curated interaction databases

SLC66A1 interacts with AQP6 (IntAct/BioGRID) [PMID 32296183]; DDX39A (BioGRID) [PMID 32393512]; GJA5 (IntAct/BioGRID) [PMID 32296183]; GJA8 (IntAct/BioGRID) [PMID 32296183]; GJC1 (IntAct/BioGRID) [PMID 32296183]; GPR152 (IntAct/BioGRID) [PMID 32296183]; GPRC5D (IntAct/BioGRID) [PMID 32296183]; NINJ2 (IntAct/BioGRID) [PMID 32296183]; NXF1 (BioGRID) [PMID 22658674]; SLC35C2 (IntAct/BioGRID) [PMID 32296183]; SLC39A2 (IntAct/BioGRID) [PMID 32296183]; SLC39A9 (IntAct/BioGRID) [PMID 32296183].